oxaloacetate transmembrane transporter activity
Macaca mulatta, Gene Ontology annotations

Enables the transfer of oxaloacetate, the anion of oxobutanedioic acid, from one side of a membrane to the other.

Identifier: GO:0015131
Parent terms: is a C4-dicarboxylate transmembrane transporter activity
Aspect: molecular function
Evidence codes: IBA biological aspect of ancestor; IEA electronic annotation

Genes annotated directly (2):
- SLC25A10 (solute carrier family 25 member 10): enables, IBA
- UCP2 (uncoupling protein 2): enables, IEA
